# increased respiratory quotient

Organism: Rattus norvegicus
Source: Rat Genome Database, Mammalian Phenotype annotations

increase in the ratio of the volume of carbon dioxide released to oxygen consumed by a body tissue or an organism compared to controls

Genes whose perturbation gives this phenotype (1):
- Adcy3 (adenylate cyclase 3): PMID:39632398

Identifier: MP:0010378
Synonyms: increased respiratory exchange ratio; increased RQ
Parent terms: is a abnormal respiratory quotient
